X-linked retinitis pigmentosa and sinorespiratory infections
Danio rerio, Alliance of Genome Resources disease annotations

A syndrome characterized by retinitis pigmentosa and recurrent respiratory infections with nasal ciliary abnormalities and hearing loss in some patients that has material basis in mutation in the RPGR gene on chromosome Xp11.4.

Identifier: DOID:0112124
Synonyms: primary ciliary dyskinesia-retinitis pigmentosa syndrome; RPSRDF; X-linked retinitis pigmentosa and sinorespiratory infections, with or without deafness
Parent terms: is a X-linked monogenic disease; is a retinitis pigmentosa; is a syndrome; is a Respiratory Tract Infections; is a Deafness
Evidence codes: IEA electronic annotation

Associated genes (2):
- rpgra (retinitis pigmentosa GTPase regulator a): implicated via orthology, IEA based on RPGR (Hsa)
- rpgrb (retinitis pigmentosa GTPase regulator b): implicated via orthology, IEA based on RPGR (Hsa)
